# blood coagulation disease

Organism: Xenopus tropicalis
Source: Alliance of Genome Resources disease annotations
Further genes annotated only to more specific terms: 358
Evidence codes: IEA electronic annotation

A hematopoietic system disease that is characterized by abnormal blood clotting or bleeding.

Associated genes (7):
- jak2 (Janus kinase 2 (a protein tyrosine kinase)): implicated via orthology, IEA based on JAK2 (Hsa)
- f7 (coagulation factor 7 (serum prothrombin conversion accelerator)): implicated via orthology, IEA based on F7 (Hsa)
- apold1 (apolipoprotein L domain containing 1): implicated via orthology, IEA based on APOLD1 (Hsa)
- ggcx (gamma-glutamyl carboxylase): implicated via orthology, IEA based on GGCX (Hsa)
- plat (plasminogen activator, tissue): marker via orthology, IEA based on PLAT (Hsa)
- klkb1 (kallikrein B1): implicated via orthology, IEA based on KLKB1 (Hsa)
- LOC101734074 (interferon lambda-3): implicated via orthology, IEA based on IFNL4 (Hsa)

Identifier: DOID:1247
Synonyms: abnormality of coagulation; blood coagulation disorder; blood coagulation disorders; postpartum coagulation defect; postpartum coagulation defect with delivery
Parent terms: is a hematopoietic system disease
Child terms with annotated genes: hemophilia (37); disseminated intravascular coagulation (16); hemorrhagic disease (356); thrombophilia (32); purpura (34); Inherited Blood Coagulation Disease (94); Coagulation Protein Disorders (48)
